Organism: Xenopus tropicalis
Source: Gene Ontology annotations
Aspect: biological process
Evidence codes: IEA electronic annotation; IMP mutant phenotype; ISS sequence or structural similarity

Genes annotated directly (5):
- hes4 (hes family bHLH transcription factor 4): acts upstream of or within, ISS
- id3 (inhibitor of DNA binding 3, HLH protein): acts upstream of or within, ISS
- pax3 (paired box 3): acts upstream of or within, ISS
- sox10 (SRY-box 10): acts upstream of or within, ISS; IEA
- sox9 (SRY-box 9): acts upstream of or within, IMP (has input tle4; has input Xenbase:XB-GENE-6254630) PMID:22927467; ISS; IEA | involved in, IMP (has input tle4; has input Xenbase:XB-GENE-6254630) PMID:22927467

Genes annotated directly: acts upstream of or within, IEA (6):
zic3 sox8 zic2 zic5 zic4 kbtbd8

Further genes annotated to more specific terms (6):
foxd3 irx1 pbx1 snai2 snai1 pax7

GO term: neural crest formation
The formation of the specialized region of ectoderm between the neural ectoderm (neural plate) and non-neural ectoderm. The neural crest gives rise to the neural crest cells that migrate away from this region as neural tube formation proceeds.
Identifier: GO:0014029
Parent terms: is a epithelial to mesenchymal transition; is a anatomical structure formation involved in morphogenesis; part of chordate embryonic development
Child terms with annotated genes: neural crest cell fate commitment (8)
